# regulation of transforming growth factor beta receptor signaling pathway

Organism: Homo sapiens
Source: miEAA, miRPathDB GO Biological process mature

microRNAs (33):
hsa-let-7c-5p, hsa-miR-125a-5p, hsa-miR-128-1-5p, hsa-miR-130a-3p, hsa-miR-140-5p, hsa-miR-144-3p, hsa-miR-145-5p, hsa-miR-15a-5p, hsa-miR-15b-5p, hsa-miR-182-5p, hsa-miR-18a-5p, hsa-miR-199a-5p, hsa-miR-200a-3p, hsa-miR-200b-3p, hsa-miR-200c-3p, hsa-miR-203a-3p, hsa-miR-205-5p, hsa-miR-22-3p, hsa-miR-26a-5p, hsa-miR-27a-3p, hsa-miR-3151-5p, hsa-miR-34a-5p, hsa-miR-34c-5p, hsa-miR-429, hsa-miR-449a,
hsa-miR-491-5p, hsa-miR-5003-5p, hsa-miR-574-3p, hsa-miR-590-5p, hsa-miR-629-5p, hsa-miR-6825-5p, hsa-miR-9-5p, hsa-miR-92b-3p
